Gene set: Growth hormone deficiency
Species: Homo sapiens
Database: Enrichr library Rare Diseases GeneRIF ARCHS4 Predictions
Set type: genes associated with a disease
Resource: https://www.ncbi.nlm.nih.gov/gene/about-generif

Genes (200):
MYO1C, ADCY6, GAK, INPPL1, SLC4A2, ATRN, ACTN4, BOK, PRR12, OGFR, ORM2, INF2, NDST1, EIF4G1, DLST, SLC26A1, FTCD, ARHGEF17, NECTIN2, SIN3B, H6PD, CFB, NUCB1, ATXN7L3, SEC16B,
GAA, LAMP1, MAPKAPK2, PTPRF, APOH, OBSL1, CPB2, SURF4, ARHGEF11, AP3D1, PRKACA, PHRF1, CIC, FURIN, SBF1, SLC39A14, PPP1R12C, ATN1, GANAB, TNS2, INTS1, ULK1, SMG5, ALB, LRP1,
MAFK, ZDHHC5, MAT1A, SCRIB, EPHX1, TMEM259, PCNX3, DAG1, BLTP2, EPHB4, PLXNB1, FOXP4, EPAS1, UPF1, C4B, CARM1, KDM5C, AKT1, SDF4, CLUH, ITIH3, STRN4, FBXL19, VAV2, TAOK2,
PAH, PTPN23, KIF1C, PLEKHM2, ARHGAP35, PIEZO1, HTT, SERPINA1, MINK1, ASGR2, CNOT12, MGRN1, NCOR2, CENPB, SLC12A4, TMEM63B, RP11-958N24.1, PRRC2A, ABL1, CEP170B, TSKU, PC, APOC4-APOC2, ACIN1, KHNYN,
ORMDL3, F7, ERGIC1, DOT1L, RRBP1, SNX33, ATXN2L, NOMO1, ZSWIM8, HDLBP, PPP6R2, SEC16A, F11, RXRA, TSPAN9, SEPTIN9, GNB2, TMBIM1, NACC1, C3, TNRC18, SRRM2, SREBF2, NUMA1, DAB2IP,
FGFRL1, BCAM, ZC3H7B, RAD23B, HPN, BTBD2, MOGS, PLXNB2, TBC1D9B, CTNND1, NOP9, ZNF865, PRKCSH, COL18A1, PBX2, BCAR1, MST1, SLC22A1, ARFGAP1, SLC39A7, ANAPC2, CHPF, MLLT1, ANKRD52, TFE3,
SLC38A3, DVL3, CERS2, SH3PXD2A, P4HB, CD151, LSS, CDC42BPB, C2, ARHGEF10L, PROC, LAMB2, ALDH4A1, APH1A, BCL9L, CLPTM1, LZTS2, AKT1S1, MEGF8, NAGLU, SEC61A1, SKI, GPR107, F2, ADH1B,
SCAF1, POR, CD81, MGAT4B, NFE2L1, GRINA, EPS8L2, AMBP, PLXNA1, SUPT6H, MLXIPL, SLC38A10, ITIH1, BAG6, C4A, LRP5, SERPINF2, TJP2, ACSM5, RUSF1, ERF, ADIPOR2, CTIF, ACADVL, TMEM184B
